# heterotypic cell-cell adhesion

Organism: Rattus norvegicus
Source: Gene Ontology annotations
Aspect: biological process
Evidence codes: IBA biological aspect of ancestor; IDA direct assay; IEA electronic annotation; IGI genetic interaction; IMP mutant phenotype; IPI physical interaction; ISO sequence orthology; ISS sequence or structural similarity

The attachment of a cell to a cell of a different type via adhesion molecules.

Genes annotated directly (13):
- Madcam1 (mucosal vascular addressin cell adhesion molecule 1): involved in, IBA; ISO
- Cd200 (Cd200 molecule): involved in, IPI with Cd200r1 (occurs in thymocyte; occurs in cell surface) PMID:10981966; IGI with Cd4 PMID:9295026; IBA; ISO
- Ptprc (protein tyrosine phosphatase, receptor type, C): acts upstream of or within, ISO
- Cd48 (Cd48 molecule): involved in, IBA
- Itgam (integrin subunit alpha M): involved in, IMP PMID:10752954; IMP PMID:1347308
- Sell (selectin L): involved in, IDA PMID:7543874
- Cd2 (Cd2 molecule): involved in, IBA; IEA; ISO
- Ninj1 (ninjurin 1): involved in, ISS; ISO
- Cd200l1 (CD200 molecule like 1): involved in, IBA
- Cd200r1 (CD200 receptor 1): involved in, IPI with UniProtKB:P04218 (occurs in peritoneal macrophage; occurs in cell surface) PMID:10981966; IMP (occurs in peritoneal macrophage) PMID:11260322
- Perp (p53 apoptosis effector related to PMP22): acts upstream of or within, ISO
- Rnase10 (ribonuclease A family member 10): involved in, ISS; ISO
- Parva (parvin, alpha): involved in, ISS; ISO

Genes annotated directly: involved in, ISO (6):
- Icam4 (intercellular adhesion molecule 4, Landsteiner-Wiener blood group)
- Itga7 (integrin subunit alpha 7)
- Itgad (integrin subunit alpha D)
- Itgb1 (integrin subunit beta 1)
- Jam3 (junctional adhesion molecule 3)
- Thy1 (Thy-1 cell surface antigen)

Genes annotated directly: involved in, IEA; ISO (9):
Itga2b, Itga4, Itga5, Itgav, Itgax, Itgb2, Itgb3, Itgb7, Vcam1

Genes annotated directly: involved in, IEA (6):
Nfasc, Gldn, Nrcam, Cd47, Izumo1, Sirpa

Further genes annotated to more specific terms (7):
- Ctnna3 (catenin alpha 3)
- Cxadr (CXADR cell adhesion molecule)
- Dsc2 (desmocollin 2)
- Dsg2 (desmoglein 2)
- Dsp (desmoplakin)
- Jup (junction plakoglobin)
- Pkp2 (plakophilin 2)

Identifier: GO:0034113
Parent terms: is a cell-cell adhesion
Child terms with annotated genes: AV node cell-bundle of His cell adhesion involved in cell communication (1); bundle of His cell-Purkinje myocyte adhesion involved in cell communication (6)
